Streptomyces sp. SA-COO: curated Gene Ontology annotations
Source: UniProt-GOA
Evidence codes: EXP inferred from experiment

extracellular region (cellular component, GO:0005576)
- choA (Cholesterol oxidase): located in, EXP PMID:2914858

cholesterol oxidase activity (molecular function, GO:0016995)
- choA: enables, EXP PMID:9922167
